# organism starvation response variant

Organism: Caenorhabditis elegans
Source: WormBase phenotype annotations

Any variation in the state or activity of an organism as a result of deprivation of nourishment, compared to control.

Genes whose perturbation gives this phenotype (23):
- aak-1 (5'-AMP-activated protein kinase catalytic subunit alpha-1): (allele) WB:WBVar00250905
- age-1 (Phosphatidylinositol 3-kinase age-1): (allele) WBPaper00048637
- ceh-60 (Homeobox protein ceh-60): (allele) WBPaper00065275
- chc-1 (putative clathrin heavy chain 1): (RNAi) WBPaper00039835
- daf-2 (Insulin-like receptor subunit beta;Protein kinase domain-containing protein;receptor protein-tyrosine kinase): (allele) WBPaper00040181
- dhs-28 (Ketoreductase domain-containing protein): (allele) WBPaper00040624
- fasn-1 (Fatty acid synthase): (RNAi) WBPaper00039835
- K11D9.5 (ncRNA): (RNAi) WBPaper00039835
- let-60 (Ras protein let-60): (allele) WBPaper00040181
- let-711 (CCR4-NOT transcription complex subunit let-711): (RNAi) WBPaper00039835
- mccc-1 (Methylcrotonoyl-CoA carboxylase subunit alpha, mitochondrial): (allele) WBPaper00042204
- mdf-1 (uncharacterized protein): (RNAi) WBPaper00031557
- mdt-15 (Mediator of RNA polymerase II transcription subunit 15): (RNAi) WBPaper00039835
- R12B2.13 (uncharacterized protein): (RNAi) WBPaper00039835
- R12B2.6 (uncharacterized protein): (RNAi) WBPaper00039835
- ric-8 (Chaperone ric-8;Synembryn;Synembryn-A): (RNAi) WBPaper00040078
- sams-1 (putative S-adenosylmethionine synthase 1): (allele) WBPaper00044822
- sca-1 (Calcium-transporting ATPase): (RNAi) WBPaper00039835
- tph-1 (Biopterin-dependent aromatic amino acid hydroxylase family profile domain-containing protein): (allele) WBPaper00035327
- unc-31 (Calcium-dependent secretion activator): (allele) WBPaper00048637
- unc-70 (Spectrin beta chain): (RNAi) WBPaper00039835
- vrp-1 (Vitellogenin Regulating Protein): (allele) WBPaper00065275
- ZK1290.18 (ncRNA): (allele) WBPaper00035327

Further genes annotated to more specific terms (61):
- nrps-1 (Fatty acid synthase)
- tiar-1 (Cytotoxic granule-associated RNA binding protein tiar-1;RRM domain-containing protein)
- hsp-4 (Endoplasmic reticulum chaperone BiP homolog;Heat shock 70 kDa protein D)
- cest-1.2 (Carboxylic ester hydrolase)
- lgg-2 (Protein lgg;Protein lgg-2)
- egl-10 (Regulator of G-protein signaling egl-10)
- ifg-1 (MIF4G domain-containing protein)
- avr-14 (Ig-like domain-containing protein;Neurotransmitter-gated ion-channel ligand-binding domain-containing protein)
- akt-1 (Serine/threonine-protein kinase akt-1)
- K08A8.4 (ncRNA)
- ire-1 (Serine/threonine-protein kinase;non-specific serine/threonine protein kinase)
- glr-1 (Glutamate receptor 1)
- cat-2 (Biopterin-dependent aromatic amino acid hydroxylase family profile domain-containing protein;Tyrosine 3-monooxygenase)
- icl-1 (Malate synthase)
- hpk-1 (Homeodomain-interacting protein kinase 1)
- R13H8.6
- vps-18 (Vacuolar protein sorting-associated protein 18 homolog)
- scc-2 (Nipped-B-like protein scc-2)
- avr-15 (Ig-like domain-containing protein;Neurotransmitter-gated ion-channel transmembrane domain-containing protein)
- cep-1 (Transcription factor cep-1)
- daf-6 (SSD domain-containing protein)
- rsks-1 (Ribosomal protein S6 kinase beta)
- tps-1 (Alpha,alpha-trehalose-phosphate synthase)
- daf-16 (Forkhead box protein O)
- lsm-1 (U6 snRNA-associated Sm-like protein LSm1)
- che-3 (Cytoplasmic dynein 2 heavy chain 1)
- daf-18 (Phosphatidylinositol 3,4,5-trisphosphate 3-phosphatase and dual-specificity protein phosphatase daf-18)
- T07D1.9 (ncRNA)
- pks-1 (Fatty acid synthase)
- gly-10 (Putative polypeptide N-acetylgalactosaminyltransferase 10;polypeptide N-acetylgalactosaminyltransferase)
- vit-4 (Vitellogenin-4)
- lgg-1 (Protein lgg-1)
- R13H8.3 (ncRNA)
- ttx-3 (LIM/homeobox protein ttx-3)
- scl-1 (SCP domain-containing protein)
- mihp-1 (MIP-1-5)
- vit-3 (Vitellogenin-3)
- pdk-1 (3-phosphoinositide-dependent protein kinase 1)
- glf-1 (Amine oxidase domain-containing protein)
- pck-1 (Phosphoenolpyruvate carboxykinase)
- atg-18 (Autophagy-related protein 18)
- sgo-1 (Shugoshin)
- unc-51 (Serine/threonine-protein kinase unc-51)
- nhr-49 (NR LBD domain-containing protein;Nuclear hormone receptor family member nhr-49)
- tbx-2 (T-box protein 2)
- sad-1 (Serine/threonine kinase SAD-1)
- mek-1 (Dual specificity mitogen-activated protein kinase kinase mek-1)
- sprr-2 (Sex peptide receptor-related protein 2)
- lin-35 (Retinoblastoma-like protein homolog lin-35)
- gpb-2 (Guanine nucleotide-binding protein subunit beta-2)
- daf-10 (Intraflagellar transport protein 122 homolog)
- R13H8.5 (ncRNA)
- vit-5 (Vitellogenin-5)
- unc-40 (Netrin receptor unc-40)
- ins-1 (Insulin-like peptide INSL5)
- lsm-3 (U6 snRNA-associated Sm-like protein LSm3)
- fox-1 (Sex determination protein fox-1)
- 21ur-15611 (ncRNA)
- cpx-1 (Putative complexin-1)
- 21ur-8828 (ncRNA)
- K08A8.8 (ncRNA)

Identifier: WBPhenotype:0000147
Parent terms: is a organism stress response variant
Child terms with annotated genes: starvation induced dauer formation variant (5); organism starvation hypersensitive (35); starvation resistant (2); enhanced taste aversion defective (11); starvation induced apoptosis variant (1); diminished motivation after food deprivation (12)
